# GOBP_DETECTION_OF_MECHANICAL_STIMULUS_INVOLVED_IN_SENSORY_PERCEPTION_OF_PAIN

Organism: Homo sapiens
Source: MSigDB 2026.2.Hs, GO biological process

detection of mechanical stimulus involved in sensory perception of pain

Members (10):
- BACE1 (beta-secretase 1)
- CXCL12 (C-X-C motif chemokine ligand 12)
- HTR2A (5-hydroxytryptamine receptor 2A)
- ITGA2 (integrin subunit alpha 2)
- KCNA1 (potassium voltage-gated channel subfamily A member 1)
- NTRK1 (neurotrophic receptor tyrosine kinase 1)
- SCN11A (sodium voltage-gated channel alpha subunit 11)
- SCN1A (sodium voltage-gated channel alpha subunit 1)
- TMEM120A (transmembrane protein 120A)
- TNF (tumor necrosis factor)

Exact source: GO:0050966
